positive regulation of synaptic transmission, GABAergic
Homo sapiens, Harmonizome dataset GO Biological Process Annotations 2025

Any process that activates, maintains or increases the frequency, rate or extent of GABAergic synaptic transmission, the process of communication from a neuron to another neuron across a synapse using the neurotransmitter gamma-aminobutyric acid (GABA). (Gene Ontology, GO_0032230)

Link: http://amigo.geneontology.org/amigo/term/GO:0032230
Set type: biological process
Association: gene-biological process associations from curated gene annotations
Measurement: association by literature curation

Genes (9):
NLGN2, HAP1, NLGN1, NPS, NALCN, NRXN1, ZDHHC3, ADRA1A, ZDHHC12
